Organism: Homo sapiens
Source: miEAA, miRTarBase mature

microRNAs (14):
- hsa-miR-1277-5p
- hsa-miR-147a
- hsa-miR-190a-3p
- hsa-miR-2113
- hsa-miR-223-5p
- hsa-miR-335-5p
- hsa-miR-501-3p
- hsa-miR-5010-3p
- hsa-miR-5011-5p
- hsa-miR-502-3p
- hsa-miR-574-5p
- hsa-miR-6818-5p
- hsa-miR-6867-5p
- hsa-miR-767-5p

microRNA set: SLC2A12
